GO term: negative regulation of G0 to G1 transition
Species: Homo sapiens
Database: Gene Ontology annotations
Description: A cell cycle process that stops, prevents, or reduces the rate or extent of the transition from the G0 quiescent state to the G1 phase.
Identifier: GO:0070317
Synonyms: maintenance of cell cycle quiescence; maintenance of cell quiescence; maintenance of G0 arrest; maintenance of G0 phase
Parent terms: is a negative regulation of cell cycle process; is a regulation of G0 to G1 transition
Regulates: negatively regulates G0 to G1 transition
Aspect: biological process
Evidence codes: IDA direct assay; IGI genetic interaction; TAS traceable author statement

Genes annotated directly (7):
- MIR424 (microRNA 424): involved in, IGI with RNAcentral:URS00000F6E49_9606 (occurs in pulmonary artery endothelial cell) PMID:23263626
- DUX4 (double homeobox 4): involved in, IDA PMID:24589735
- HLA-G (major histocompatibility complex, class I, G): involved in, IDA PMID:24453251
- CHEK1 (checkpoint kinase 1): involved in, TAS
- MIR503 (microRNA 503): involved in, IGI with RNAcentral:URS00000F0F49_9606 (occurs in pulmonary artery endothelial cell) PMID:23263626
- DAB2IP (DAB2 interacting protein): involved in, IDA PMID:19903888
- FOXO4 (forkhead box O4): involved in, IDA PMID:10783894
